Neurodevelopmental Disorder with Poor Language and Loss of Hand Skills
Rattus norvegicus, Rat Genome Database disease ontology annotations

An autosomal dominant disorder characterized by developmental stagnation or regression apparent in the first years of life and manifest as loss of purposeful hand movements, loss of language, and intellectual disability. (OMIM)

Identifier: DOID:9009154
Synonyms: NDPLHS
Parent terms: is a syndromic intellectual disability; is a syndrome
Evidence codes: ISO sequence orthology

Genes annotated directly (1):
- Gabbr2 (gamma-aminobutyric acid type B receptor subunit 2): ISO from OMIM; ISO from ClinVar PMID:25741868
